Organism: Rattus norvegicus
Source: Rat Genome Database disease ontology annotations
Evidence codes: IEP expression pattern; ISO sequence orthology

Genes annotated directly (4):
- Slc4a1 (solute carrier family 4 member 1 (Diego blood group)): IEP PMID:3458208
- Ttpa (alpha tocopherol transfer protein): ISO from CTD PMID:11095717
- Nsf (N-ethylmaleimide sensitive factor, vesicle fusing ATPase): IEP PMID:23995663
- Cyp1a2 (cytochrome P450, family 1, subfamily a, polypeptide 2): treatment, IEP PMID:16520233

Further genes annotated to more specific terms (3):
Apoa1 Apob Hlcs

Disease: Vitamin E Deficiency
A nutritional condition produced by a deficiency of VITAMIN E in the diet, characterized by posterior column and spinocerebellar tract abnormalities, areflexia, ophthalmoplegia, and disturbances of gait, proprioception, and vibration. In premature infants vitamin E deficiency is associated with hemolytic anemia, thrombocytosis, edema, intraventricular hemorrhage, and increasing risk of retrolental fibroplasia and bronchopulmonary dysplasia. An apparent inborn error of vitamin E metabolism, named familial isolated vitamin E deficiency, has recently been identified. (Cecil Textbook of Medicine, 19th ed, p1181)
Identifier: DOID:9006575
Synonyms: Vitamin E Deficiencies
Parent terms: is a Avitaminosis
Child terms with annotated genes: familial isolated deficiency of vitamin E (4)
